MUC3A
Homo sapiens, miEAA, miRTarBase mature

microRNAs (8):
hsa-miR-149-3p, hsa-miR-335-5p, hsa-miR-4329, hsa-miR-4523, hsa-miR-4728-5p, hsa-miR-483-5p, hsa-miR-6785-5p, hsa-miR-6883-5p
